Disease: hereditary spastic paraplegia 72A
Species: Drosophila melanogaster
Database: Alliance of Genome Resources disease annotations
Description: A hereditary spastic paraplegia that has material basis in a heterozygous mutation in the REEP2 gene on chromosome 5q31.2.
Identifier: DOID:0110817
Synonyms: autosomal dominant spastic paraplegia type 72; hereditary spastic paraplegia 72; spastic paraplegia 72, autosomal dominant; SPG72
Parent terms: is a autosomal dominant disease; is a hereditary spastic paraplegia
Evidence codes: IEA electronic annotation

Associated genes (1):
- ReepA (Receptor expression enhancing protein A): implicated via orthology, IEA based on REEP2 (Hsa)
